Pathway: Regulation of PLK1 Activity at G2 M Transition
Species: Rattus norvegicus
Database: Reactome, Enrichment Map gene sets
Identifier: R-RNO-2565942.1
Note: members projected from human orthologs

Genes (85):
- Actr1a (actin related protein 1A)
- Ajuba (ajuba LIM protein)
- Akap9 (A-kinase anchoring protein 9)
- Alms1 (ALMS1, centrosome and basal body associated protein)
- Aurka (aurora kinase A)
- Bora (bora, aurora kinase A activator)
- Btrc (beta-transducin repeat containing E3 ubiquitin protein ligase)
- Ccnb1 (cyclin B1)
- Ccnb2 (cyclin B2)
- Ccnb2-ps2 (cyclin B2, pseudogene 2)
- Ccp110 (centriolar coiled-coil protein 110)
- Cdk1 (cyclin-dependent kinase 1)
- Cdk5rap2 (CDK5 regulatory subunit associated protein 2)
- Cep131 (centrosomal protein 131)
- Cep135 (centrosomal protein 135)
- Cep152 (centrosomal protein 152)
- Cep164 (centrosomal protein 164)
- Cep192 (centrosomal protein 192)
- Cep250 (centrosomal protein 250)
- Cep290 (centrosomal protein 290)
- Cep41 (centrosomal protein 41)
- Cep43 (centrosomal protein 43)
- Cep57 (centrosomal protein 57)
- Cep63 (centrosomal protein 63)
- Cep70 (centrosomal protein 70)
- Cep72 (centrosomal protein 72)
- Cep76 (centrosomal protein 76)
- Cep78 (centrosomal protein 78)
- Cetn2 (centrin 2)
- Ckap5 (cytoskeleton associated protein 5)
- Clasp1 (cytoplasmic linker associated protein 1)
- Cpap (centrosome assembly and centriole elongation protein)
- Csnk1d (casein kinase 1, delta)
- Csnk1e (casein kinase 1, epsilon)
- Cul1 (cullin 1)
- Dctn1 (dynactin subunit 1)
- Dctn2 (dynactin subunit 2)
- Dctn3l1 (dynactin 3-like 1)
- Dync1h1 (dynein cytoplasmic 1 heavy chain 1)
- Dync1i2 (dynein cytoplasmic 1 intermediate chain 2)
- Dynll1 (dynein light chain LC8-type 1)
- Fbxw11 (F-box and WD repeat domain containing 11)
- Haus1 (HAUS augmin-like complex, subunit 1)
- Haus4 (HAUS augmin-like complex, subunit 4)
- Haus5 (HAUS augmin-like complex, subunit 5)
- Haus6 (HAUS augmin like complex subunit 6)
- Haus7 (HAUS augmin-like complex, subunit 7)
- Haus8 (HAUS augmin-like complex, subunit 8)
- Hsp90aa1 (heat shock protein 90 alpha family class A member 1)
- Mapre1 (microtubule-associated protein, RP/EB family, member 1)
- Nde1 (nudE neurodevelopment protein 1)
- Nedd1 (NEDD1 gamma-tubulin ring complex targeting factor)
- Nek2l1 (NIMA (never in mitosis gene a)-related kinase 2-like 1)
- Ninl (ninein-like)
- Odf2 (outer dense fiber of sperm tails 2)
- Ofd1 (Ofd1 centriole and centriolar satellite protein)
- Optn (optineurin)
- Pafah1b1 (platelet-activating factor acetylhydrolase 1b, regulatory subunit 1)
- Pcm1 (pericentriolar material 1)
- Pcnt (pericentrin)
- Plk1 (polo-like kinase 1)
- Plk4 (polo-like kinase 4)
- Ppp1cb (protein phosphatase 1 catalytic subunit beta)
- Ppp1r12a (protein phosphatase 1, regulatory subunit 12A)
- Ppp1r12b (protein phosphatase 1, regulatory subunit 12B)
- Ppp2r1a (protein phosphatase 2 scaffold subunit A alpha)
- Prkaca (protein kinase cAMP-activated catalytic subunit alpha)
- Prkar2b (protein kinase cAMP-dependent type II regulatory subunit beta)
- Rab8a (RAB8A, member RAS oncogene family)
- Rps27a (ribosomal protein S27a)
- Sdccag8 (SHH signaling and ciliogenesis regulator SDCCAG8)
- Sfi1 (SFI1 centrin binding protein)
- Skp1 (S-phase kinase-associated protein 1)
- Ssna1 (SS nuclear autoantigen 1)
- Tuba1a (tubulin, alpha 1A)
- Tuba4a (tubulin, alpha 4A)
- Tubb4a (tubulin, beta 4A class IVa)
- Tubb4b (tubulin, beta 4B class IVb)
- Tubb5 (tubulin, beta 5 class I)
- Tubg1 (tubulin, gamma 1)
- Ubb (ubiquitin B)
- Ubbl1 (ubiquitin B like 1)
- Ubc (ubiquitin C)
- Ywhae (tyrosine 3-monooxygenase/tryptophan 5-monooxygenase activation protein, epsilon)
- Ywhag (tyrosine 3-monooxygenase/tryptophan 5-monooxygenase activation protein, gamma)
